Organism: Homo sapiens
Source: ChEA3 tissue library, all tissues
Content: genes co-expressed with the factor in samples of this tissue

Co-expressed genes (300):
AKT1, AC009336.19, SCARF2, BCAS3, DKK2, HOXD9, EMILIN1, ADGRA2, PCOLCE, TLX2, SMARCD2, CENPB, HAND2, TWIST1, TRIM37, GATA3, ANKRD52, MARCHF11, INPPL1, RHBDF1, KIF26A, IGSF3, ARHGEF17, GNB2, STARD10,
HSPB1, MEOX2, CCND1, PIEZO1, SULF2, EFEMP2, CDH24, FKBP10, VASN, APH1A, GFRA1, CDC42BPB, SYDE1, NHERF2, HOXD10, KRT8, RGS5, IRS1, FZD1, ESR1, AL589743.1, PCDHGB5, MXRA8, MYO1C, LAMB2,
CD248, TAOK2, CHRM2, BCAR1, NCOA3, ZC3H7B, BCL9L, PDGFRB, PHOX2B, SLC4A2, KANK2, PIK3R2, G6PD, TFF1, GIPC1, EPHB4, CSDE1, CERS2, RAI1, TSPAN9, ANTXR1, HDLBP, COL6A3, SEC61A1, PXDN,
RARG, PLXNB2, SHC1, PLCG1, PTPA, MRC2, COL6A1, AKT1S1, AP1S1, HOXD4, TCF21, MRGPRF, NFATC4, ADCY6, DVL3, USP32, PLXNA3, CHPF2, FOXL1, QSOX1, TIMP2, ERF, LOXL1, SLC2A4RG, GAS6,
CACNA1H, PHOX2A, RPS6KB1, CYGB, COL16A1, SH3GLB2, LAMB1, HOXC13, FOXF1, CACNG4, TBC1D9, CRTAP, NCOR2, SLC12A4, XBP1, PLOD3, SCRIB, COL6A2, GPC1, PHLDA3, PSMD6, SMTN, SERPINH1, PTMS, MARVELD1,
ATN1, NDST1, NACC1, COL5A2, MXD4, TBC1D9B, ZBTB42, TRIO, COL1A1, SH3PXD2A, TRAF7, GREB1, RET, SCAF1, CHPF, POFUT2, MTA1, INTS1, PKD1P1, SNX33, MBTPS1, FAM222A, MLPH, ABL1, TBC1D16,
GJD3, EHD2, ACTN1, EEF1A2, LZTS2, NUMA1, NIBAN2, MAZ, CKAP4, PTK7, MYL9, NBL1, ARFGAP1, FOXD1, PPDPF, RAB1B, ERGIC1, RP11-958N24.1, OSR1, FLNA, SIX1, WNT5B, NR2F2, IGFBP4, CHD3,
CEP170B, EDNRA, SEC16A, PARVA, BDKRB2, LTBP4, SPATA20, NPEPL1, CDC50B, RUSF1, EPAS1, ADRA2C, CYB561, SDF4, SH3BP4, CD151, WIZ, ADAMTSL1, LMNA, KDM5C, KRT18, UBE2Z, KIFC2, SELENON, PRKACA,
TBX3, SPDEF, STC2, SPTSSB, EXOC7, ESRP2, U2AF2, TMEM132A, APPBP2, PCNX3, MYLK, UPF1, FIBCD1, CREB3L1, PIP5K1A, TNS2, THSD4, LAMC1, SSH3, KIF1C, NID2, THEM6, MMP2, UNC5B, LTBP3,
HOXC11, SEMA4C, CSRP1, GTF2I, INF2, TSPAN4, CLPTM1, DDR2, TRPA1, TSC2, MAST2, SLC39A7, N4BP3, ZNF217, GANAB, CSPG4, STRN4, PDLIM7, BMP7, CUEDC1, CD81, COL8A2, GRINA, HNRNPUL1, CAPNS1,
LOXL2, MPRIP, GPSM1, ARHGAP35, SKI, MTCL2, SZRD1, JCAD, CNOT12, PRKCSH, PAMR1, CARM1, SGSM2, IRAK1, GTF3C1, NCKAP5L, COL5A1, GSE1, CLTC, ACTN4, CPT1A, EVC, RHOT2, SEPTIN9, OBSL1,
COL12A1, SLC9A1, ZNF598, OLFML1, KIRREL1, MGAT4B, CASKIN2, DAPK3, CAVIN1, PLXNA1, ULK1, COL18A1, SNRNP70, NOMO3, CORO1B, EPN1, EPN3, PLEKHA6, DOK4, TRRAP, LRRC59, LTBP1, MLLT1, TNPO2, PRSS12

Transcription factor: TBX2 (T-box transcription factor 2)
